Disease: Leukoplakia
Species: Rattus norvegicus
Database: Rat Genome Database disease ontology annotations
Description: A white patch lesion found on a MUCOUS MEMBRANE that cannot be scraped off. Leukoplakia is generally considered a precancerous condition, however its appearance may also result from a variety of HEREDITARY DISEASES.
Identifier: DOID:9005065
Synonyms: Leukokeratoses; Leukokeratosis; Leukoplakias; Leukoplakic Lesion; Leukoplakic Lesions
Parent terms: is a pre-malignant neoplasm; is a Anatomical Pathological Conditions
Child terms with annotated genes: oral mucosa leukoplakia (18)
Evidence codes: ISO sequence orthology

Genes annotated directly (3):
- Gstm1 (glutathione S-transferase mu 1): ISO PMID:14735473
- Gstt1 (glutathione S-transferase theta 1): ISO PMID:16475728
- Cttn (cortactin): ISO from CTD PMID:27148699

Further genes annotated to more specific terms (16):
- Tp53 (tumor protein p53)
- Atm (ATM serine/threonine kinase)
- Sdha (succinate dehydrogenase complex flavoprotein subunit A)
- Snai1 (snail family transcriptional repressor 1)
- Tinf2 (TERF1 interacting nuclear factor 2)
- Zcchc8 (zinc finger CCHC-type containing 8)
- Bcl2 (BCL2, apoptosis regulator)
- H2ax (H2A.X variant histone)
- Nat2 (N-acetyltransferase 2)
- Pot1 (protection of telomeres 1)
- Dkc1 (dyskerin pseudouridine synthase 1)
- Ptgs2 (prostaglandin-endoperoxide synthase 2)
- Xrcc1 (X-ray repair cross complementing 1)
- Axin2 (axin 2)
- Ercc2 (ERCC excision repair 2, TFIIH core complex helicase subunit)
- Cdkn1a (cyclin-dependent kinase inhibitor 1A)
